Organism: Homo sapiens
Source: DisGeNET, all sources
Class: Disease or Syndrome

Score below 0.1, mostly text-mined (23):
JAK2, CALR, JAK1, ABL1, APEX1, BCR, CASP8, CASP9, RUNX1T1, CDR1, AKR1C4, CTNNB1, MPL, MVD, PRB1, SNRPF, STAT3, STAT5A, STAT5B, XRCC1, MMRN1, HMGXB3, ASXL1

Disease: Myelofibrosis due to another disorder
UMLS: C0242006
